# mitochondrial RNA 3'-end processing

Organism: Gallus gallus
Source: Gene Ontology annotations
Aspect: biological process
Evidence codes: IBA biological aspect of ancestor; IEA electronic annotation; ISS sequence or structural similarity

Any process involved in forming the mature 3' end of an RNA molecule transcribed from a mitochondrial genome; occurs in the mitochondrion.

Genes annotated directly (3):
- PNPT1 (polyribonucleotide nucleotidyltransferase 1): involved in, IBA; IEA
- SUPV3L1 (Suv3 like RNA helicase): involved in, IBA; IEA; ISS
- MTPAP (mitochondrial poly(A) polymerase): involved in, IEA

Further genes annotated to more specific terms (4):
- ANGEL2 (angel homolog 2)
- ELAC2 (elaC ribonuclease Z 2)
- TRMT10C (tRNA methyltransferase 10C, mitochondrial RNase P subunit)
- TRNT1 (tRNA nucleotidyl transferase 1)

Identifier: GO:0000965
Parent terms: is a mitochondrial RNA processing; is a RNA 3'-end processing
Child terms with annotated genes: mitochondrial mRNA 3'-end processing (1); mitochondrial tRNA 3'-end processing (3)
